# pulmonary artery morphogenesis (GO:0061156)

Organism: Mus musculus
Source: miEAA, GO Annotations indirect mature

microRNAs (8):
mmu-miR-145b mmu-miR-16-5p mmu-miR-200b-3p mmu-miR-34b-5p mmu-miR-199b-3p mmu-miR-181a-5p mmu-miR-124-3p mmu-miR-34c-5p
